Disease: typhoid fever
Species: Xenopus tropicalis
Database: Alliance of Genome Resources disease annotations
Description: A primary bacterial infectious disease that is a communicable systemic illness, has material basis in Salmonella enterica subsp enterica serovar Typhi, which is transmitted by ingestion of food or water contaminated with the feces of an infected person. The infection has symptom fever, has symptom diarrhea, has symptom prostration, has symptom headache, has symptom splenomegaly, has symptom liver enlargement, has symptom eruption of rose-colored spots, and has symptom leukopenia.
Identifier: DOID:13258
Synonyms: Abdominal Typhus; Enteric Fever; enteric fevers; Typhoid; Typhoid Fevers; typhoids
Parent terms: is a salmonellosis
Evidence codes: IEA electronic annotation

Associated genes (4):
- cftr (cystic fibrosis transmembrane conductance regulator): implicated via orthology, IEA based on CFTR (Hsa)
- lta (lymphotoxin alpha): implicated via orthology, IEA based on LTA (Hsa)
- mhc2-dab (major histocompatibility complex, class II, DA beta): implicated via orthology, IEA based on HLA-DQB1 (Hsa), HLA-DRB1 (Hsa)
- tnf (tumor necrosis factor): implicated via orthology, IEA based on TNF (Hsa)
